# beta-1,3-galactosyl-O-glycosyl-glycoprotein beta-1,6-N-acetylglucosaminyltransferase activity

Organism: Sus scrofa
Source: Gene Ontology annotations
Aspect: molecular function
Evidence codes: IBA biological aspect of ancestor; IEA electronic annotation

Catalysis of the reaction: UDP-N-acetyl-D-glucosamine + beta-D-galactosyl-(1->3)-N-acetyl-D-galactosaminyl-R = UDP + beta-D-galactosyl-(1->3)-[N-acetyl-beta-D-glucosaminyl-(1->6)]-N-acetyl-D-galactosaminyl-R. This reaction is the addition of N-acetyl-alpha-D-glucosamine to the core 1 structure of O-glycans forming core 2.

Genes annotated directly (2):
- GCNT1 (glucosaminyl (N-acetyl) transferase 1): enables, IBA; IEA
- GCNT3 (glucosaminyl (N-acetyl) transferase 3, mucin type): enables, IEA

Identifier: GO:0003829
Parent terms: is a acetylglucosaminyltransferase activity; is a catalytic activity, acting on a glycoprotein
